Set: regulation of platelet-derived growth factor receptor signaling pathway
Species: Homo sapiens
Database: Harmonizome dataset GO Biological Process Annotations 2025
Description: Any process that modulates the frequency, rate or extent of the platelet-derived growth factor receptor signaling pathway. (Gene Ontology, GO_0010640)
Link: http://amigo.geneontology.org/amigo/term/GO:0010640
Set type: biological process
Association: gene-biological process associations from curated gene annotations
Measurement: association by literature curation

Genes (15):
- ADIPOQ (adiponectin, C1Q and collagen domain containing)
- APOD (apolipoprotein D)
- CBL (Cbl proto-oncogene)
- F3 (coagulation factor III, tissue factor)
- F7 (coagulation factor VII)
- HGS (hepatocyte growth factor-regulated tyrosine kinase substrate)
- IFT20 (intraflagellar transport 20)
- IL1B (interleukin 1 beta)
- IL1R1 (interleukin 1 receptor type 1)
- MMAB (metabolism of cobalamin associated B)
- NDRG4 (NDRG family member 4)
- NHERF1 (NHERF family PDZ scaffold protein 1)
- PTGIR (prostaglandin I2 receptor)
- PTPRJ (protein tyrosine phosphatase receptor type J)
- SNCA (synuclein alpha)
